Organism: Mus musculus
Source: miEAA, GO Annotations indirect mature

microRNAs (41):
mmu-miR-10a-5p, mmu-miR-1195, mmu-miR-1199-5p, mmu-miR-136-5p, mmu-miR-139-5p, mmu-miR-149-5p, mmu-miR-150-5p, mmu-miR-181a-5p, mmu-miR-186-5p, mmu-miR-1896, mmu-miR-1b-5p, mmu-miR-208a-5p, mmu-miR-24-3p, mmu-miR-26a-5p, mmu-miR-297a-5p, mmu-miR-298-5p, mmu-miR-301b-3p, mmu-miR-3082-5p, mmu-miR-3089-5p, mmu-miR-3100-5p, mmu-miR-335-3p, mmu-miR-340-5p, mmu-miR-363-5p, mmu-miR-425-5p, mmu-miR-450b-3p,
mmu-miR-466d-5p, mmu-miR-466i-5p, mmu-miR-466k, mmu-miR-466l-5p, mmu-miR-466m-3p, mmu-miR-466o-3p, mmu-miR-5127, mmu-miR-5135, mmu-miR-541-5p, mmu-miR-693-3p, mmu-miR-709, mmu-miR-759, mmu-miR-7b-5p, mmu-miR-871-5p, mmu-miR-876-5p, mmu-miR-9-5p

microRNA set: phototransduction (GO:0007602)
